microRNA set: Rad6-Rad18 complex (GO:0097505)
Species: Mus musculus
Database: miEAA, GO Annotations indirect mature

microRNAs (3):
- mmu-miR-129-5p
- mmu-miR-5101
- mmu-miR-763
